Gene set: Ceroid storage disease
Species: Homo sapiens
Database: Enrichr library Rare Diseases AutoRIF Gene Lists
Set type: genes associated with a disease
Resource: https://amp.pharm.mssm.edu/geneshot/

Genes (103):
- ABO (ABO, alpha 1-3-N-acetylgalactosaminyltransferase and alpha 1-3-galactosyltransferase)
- ACP2 (acid phosphatase 2, lysosomal)
- AGA (aspartylglucosaminidase)
- AIF1 (allograft inflammatory factor 1)
- APCS (amyloid P component, serum)
- APOE (apolipoprotein E)
- APP (amyloid beta precursor protein)
- ARC (activity regulated cytoskeleton associated protein)
- ARSG (arylsulfatase G)
- ASL (argininosuccinate lyase)
- ATP13A2 (ATPase cation transporting 13A2)
- BAD (BCL2 associated agonist of cell death)
- BAX (BCL2 associated X, apoptosis regulator)
- BEST1 (bestrophin 1)
- BNIP3 (BCL2 interacting protein 3)
- CA1 (carbonic anhydrase 1)
- CA2 (carbonic anhydrase 2)
- CA3 (carbonic anhydrase 3)
- CA4 (carbonic anhydrase 4)
- CASP1 (caspase 1)
- CASP3 (caspase 3)
- CASP8 (caspase 8)
- CASP9 (caspase 9)
- CAST (calpastatin)
- CD14 (CD14 molecule)
- CD4 (CD4 molecule)
- CD68 (CD68 molecule)
- CDC42 (cell division cycle 42)
- CERS1 (ceramide synthase 1)
- CLC (Charcot-Leyden crystal galectin)
- CLCN3 (Cl-/H+ antiporter 3)
- CLCN6 (Cl-/H+ antiporter 6)
- CLCN7 (Cl-/H+ antiporter 7)
- CLN3 (CLN3 lysosomal/endosomal transmembrane protein, battenin)
- CLN5 (CLN5 lysosomal BMP synthase)
- CLN6 (CLN6 transmembrane ER protein)
- CLN8 (CLN8 transmembrane ER and ERGIC protein)
- CNTF (ciliary neurotrophic factor)
- COIL (coilin)
- CRB1 (crumbs cell polarity complex component 1)
- CSTB (cystatin B)
- CTNS (cystinosin, lysosomal cystine transporter)
- CTSD (cathepsin D)
- CTSF (cathepsin F)
- CTSH (cathepsin H)
- DDIT3 (DNA damage inducible transcript 3)
- DNAJC5 (DnaJ heat shock protein family (Hsp40) member C5)
- EPM2A (EPM2A glucan phosphatase, laforin)
- ERG (ETS transcription factor ERG)
- F2 (coagulation factor II, thrombin)
- FAS (Fas cell surface death receptor)
- FGG (fibrinogen gamma chain)
- FOS (Fos proto-oncogene, AP-1 transcription factor subunit)
- GAL (galanin and GMAP prepropeptide)
- GBA1 (glucosylceramidase beta 1)
- GFAP (glial fibrillary acidic protein)
- GRN (granulin precursor)
- HEXA (hexosaminidase subunit alpha)
- HEXB (hexosaminidase subunit beta)
- HOOK1 (hook microtubule tethering protein 1)
- HP (haptoglobin)
- HPS1 (HPS1 biogenesis of lysosomal organelles complex 3 subunit 1)
- IGF2R (insulin like growth factor 2 receptor)
- IL4R (interleukin 4 receptor)
- KCTD7 (potassium channel tetramerization domain containing 7)
- KIT (KIT proto-oncogene, receptor tyrosine kinase)
- KY (kyphoscoliosis peptidase)
- LAMP1 (lysosome associated membrane protein 1)
- LAMP2 (lysosome associated membrane protein 2)
- M6PR (mannose-6-phosphate receptor, cation dependent)
- MAL (mal, T cell differentiation protein (MAL blood group))
- MALL (mal, T cell differentiation protein like)
- MARS1 (methionyl-tRNA synthetase 1)
- MECP2 (methyl-CpG binding protein 2)
- MFSD8 (major facilitator superfamily domain containing 8)
- MTOR (mechanistic target of rapamycin kinase)
- MYC (MYC proto-oncogene, bHLH transcription factor)
- NES (nestin)
- NPC1 (NPC intracellular cholesterol transporter 1)
- NUCLEOLIN (nucleolin multifunctional protein)
- OSTM1 (osteoclastogenesis associated transmembrane protein 1)
- PGC (progastricsin)
- POLE (DNA polymerase epsilon, catalytic subunit)
- PPT1 (palmitoyl-protein thioesterase 1)
- PPT2 (palmitoyl-protein thioesterase 2)
- PRKN (parkin RBR E3 ubiquitin protein ligase)
- PSAP (prosaposin)
- PSEN1 (presenilin 1)
- RHO (rhodopsin)
- RPE (ribulose-5-phosphate-3-epimerase)
- SCARB2 (scavenger receptor class B member 2)
- SLC1A3 (solute carrier family 1 member 3)
- SMPD1 (sphingomyelin phosphodiesterase 1)
- SPN (sialophorin)
- SRI (sorcin)
- TERT (telomerase reverse transcriptase)
- TFEB (transcription factor EB)
- TMEM106B (transmembrane protein 106B)
- TNF (tumor necrosis factor)
- TOX (thymocyte selection associated high mobility group box)
- TPM3 (tropomyosin 3)
- TPP1 (tripeptidyl peptidase 1)
- UBC (ubiquitin C)
